Leukotriene B4 receptor 2 (LTB4R2)
Therapeutic Target Database, clinical trial target

Gene: LTB4R2
Synonyms: Seven transmembrane receptor BLTR2; Leukotriene B4 receptor BLT2; Leukotriene B(4) receptor BLT2; LTB4-R2; LTB4-R 2; LTB4 receptor JULF2; BLTR2; BLT2R
Class: GPCR rhodopsin
Function: Mediates chemotaxis of granulocytes and macrophages. The response is mediated via G-proteins that activate a phosphatidylinositol-calcium second messenger system. The rank order of affinities for the leukotrienes is LTB4 > 12-epi-LTB4 > LTB5 > LTB3. Low-affinity receptor for leukotrienes including leukotriene B4.

Drugs by highest clinical status
Phase 2: LTB4 (inhibitor)
Phase 1: Biomed 101 (inhibitor)
Discontinued in Phase 2: ONO-4057 (modulator)
Discontinued in Phase 1: CP-105696 (inhibitor)
Terminated: LY-292728 (inhibitor); LY-255283 (inhibitor)
Investigative: ZK-158252 (antagonist); [3H]LTB4 (modulator); 12-epi LTB4 (agonist); 20-hydroxy-LTB4 (agonist); CAY10583 (agonist); BIIL 260 (antagonist); 12-hydroxyheptadecatrienoic acid (agonist); RO5101576 (antagonist); 12R-HETE (agonist); LY-282210 (inhibitor); (3S,4R)-3-Benzyl-7-isopropyl-chroman-4-ol (inhibitor); 12S-HETE (agonist)
